intrinsic apoptotic signaling pathway in response to hydrogen peroxide
Homo sapiens, Gene Ontology annotations

The series of molecular signals in which an intracellular signal is conveyed to trigger the apoptotic death of a cell. The pathway is induced in response to hydrogen peroxide (H2O2).

Identifier: GO:0036481
Synonyms: hydrogen peroxide-induced intrinsic apoptotic signaling pathway; intrinsic apoptotic signaling pathway in response to H2O2
Parent terms: is a intrinsic apoptotic signaling pathway in response to oxidative stress; part of hydrogen peroxide-mediated programmed cell death
Aspect: biological process
Evidence codes: IEA electronic annotation; IGI genetic interaction

Genes annotated directly (3):
- STK25 (serine/threonine kinase 25): involved in, IGI with PDCD10 PMID:22652780
- PDCD10 (programmed cell death 10): involved in, IGI with STK25 PMID:22652780
- MAP2K4 (mitogen-activated protein kinase kinase 4): involved in, IEA
